Organism: Sus scrofa
Source: Gene Ontology annotations
Aspect: biological process
Evidence codes: IBA biological aspect of ancestor; IEA electronic annotation

Genes annotated directly (5):
- TRUB2 (TruB pseudouridine synthase family member 2): involved in, IBA; IEA
- TRUB1 (TruB pseudouridine synthase family member 1): involved in, IBA; IEA
- DKC1 (dyskerin pseudouridine synthase 1): involved in, IBA
- PUS3 (pseudouridine synthase 3): involved in, IBA
- PUS1 (pseudouridine synthase 1): involved in, IBA; IEA

Genes annotated directly: involved in, IEA (5):
- PUS7 (pseudouridine synthase 7)
- PUS7L (pseudouridine synthase 7 like)
- RPUSD2 (RNA pseudouridine synthase domain containing 2)
- RPUSD3 (RNA pseudouridine synthase D3)
- RPUSD4 (RNA pseudouridine synthase D4)

GO term: mRNA pseudouridine synthesis
The intramolecular conversion of uridine to pseudouridine in an mRNA molecule.
Identifier: GO:1990481
Synonyms: mRNA pseudouridylation
Parent terms: is a pseudouridine synthesis; is a mRNA modification
